Organism: Xenopus laevis
Source: Gene Ontology annotations
Aspect: biological process
Evidence codes: IEA electronic annotation

Genes annotated directly (2):
- scn5a.L (sodium channel, voltage gated, type V alpha subunit L homeolog): acts upstream of or within, IEA
- scn5a.S (sodium channel, voltage gated, type V alpha subunit S homeolog): acts upstream of or within, IEA

Further genes annotated to more specific terms (16):
- tnnt1.S (troponin T1, slow skeletal type S homeolog)
- adrb2.S (adrenoceptor beta 2 S homeolog)
- adrb2.L (adrenoceptor beta 2 L homeolog)
- adra1b.S (adrenoceptor alpha 1B S homeolog)
- mtpn.L (myotrophin L homeolog)
- chrm3.L (cholinergic receptor, muscarinic 3 L homeolog)
- adra1a.S (adrenoceptor alpha 1A S homeolog)
- tnnt3.L (troponin T3, fast skeletal type L homeolog)
- tnnt3.S (troponin T3, fast skeletal type S homeolog)
- mtpn.S (myotrophin S homeolog)
- nmu.S (neuromedin U S homeolog)
- adra2c.L (adrenoceptor alpha 2C L homeolog)
- tnnt2.L (troponin T2, cardiac type L homeolog)
- nmu.L (neuromedin U L homeolog)
- foxo3.L (forkhead box O3 L homeolog)
- adra1a.L (adrenoceptor alpha 1A L homeolog)

GO term: regulation of muscle system process
Any process that modulates the frequency, rate or extent of a muscle system process, a multicellular organismal process carried out by any of the organs or tissues in a muscle system.
Identifier: GO:0090257
Parent terms: is a regulation of system process
Regulates: regulates muscle system process
Child terms with annotated genes: regulation of muscle contraction (13); regulation of muscle hypertrophy (2); regulation of muscle adaptation (3)
